# determination of muscle attachment site

Organism: Drosophila melanogaster
Source: Gene Ontology annotations
Aspect: biological process
Evidence codes: IMP mutant phenotype

The process that mediates the transfer of information from the cells of a muscle to those of its intended target, thereby identifying the target site.

Genes annotated directly (1):
- Grip (Glutamate receptor interacting protein): involved in, IMP PMID:14729572

Identifier: GO:0016204
Parent terms: is a cell-cell signaling; part of muscle attachment
